OR14I1 (Homo sapiens): relations recorded in curated interaction databases

OR14I1 interacts with ELAVL1 (BioGRID) [PMID 19322201]; KRTAP1-1 (IntAct/BioGRID) [PMID 32296183]; S100A10 (IntAct/BioGRID) [PMID 30021884].